Set: insert
Species: Homo sapiens
Database: Harmonizome dataset GeneRIF Biological Term Annotations
Set type: biological term
Association: gene-biological term associations from literature-supported statements describing functions of genes
Measurement: association by literature curation

Genes (31):
AGTR1 CD1B CFTR CLIC1 CRHR1 DCK ECSCR GLRA3 GRIA4 IAPP IGFBP2 IREB2 KDR LDLR LRP1B MAPK14 MAPK9 MKNK1 MT3 NOS1 PAX8 PGR POLL PRODH PTPN22
RHOA RTN4 STIM1 STK38 SYK TRPC1
